# PTK2 (protein tyrosine kinase 2)

Organism: Homo sapiens
Source: KEA3, Cheng.KSIN library
Content: kinase-substrate interactions compiled by Cheng and colleagues

Substrates (30):
ACTN1 ATP2B4 BCL3 BMX CDCP1 CDK9 CHGB COPS6 CSNK1G2 CSRP3 FGR GRB7 ITGB7 MAPK12 MDFI MDM4 MITF PPP1R13L PRNP PXN RAC1 SH3GL1 SHC3 SMAD4 SMYD2
TERF1 TRIO TXN XRCC4 ZYX
